Organism: Xenopus laevis
Source: Alliance of Genome Resources disease annotations
Evidence codes: IEA electronic annotation

Associated genes (2):
- lamb2.L (laminin subunit beta 2 L homeolog): implicated via orthology, IEA based on LAMB2 (Hsa)
- lamb2.S (laminin subunit beta 2 S homeolog): implicated via orthology, IEA based on LAMB2 (Hsa)

Disease: nephrotic syndrome type 5
A familial nephrotic syndrome characterized by prenatal or neonatal onset of progressive renal failure with proteinurea and edema that has material basis in homozygous or compound heterozygous mutation in the LAMB2 gene on chromosome 3p.
Identifier: DOID:0080380
Synonyms: Diffuse Renal Mesangial Sclerosis, with Ocular Abnormalities; nephrotic syndrome type 5, with or without ocular abnormalities; NPHS5
Parent terms: is a autosomal recessive disease; is a Congenital Nephrotic Syndrome with or without Ocular Abnormalities; is a Sclerosis
